Organism: Sus scrofa
Source: Gene Ontology annotations
Aspect: biological process
Evidence codes: IEA electronic annotation

Genes annotated directly (1):
- DNAJC3 (DnaJ heat shock protein family (Hsp40) member C3): involved in, IEA

GO term: positive regulation of translation initiation in response to endoplasmic reticulum stress
Any process that activates, or increases the frequency, rate or extent of translation initiation as a result of endoplasmic reticulum stress.
Identifier: GO:0036494
Synonyms: positive regulation of translation initiation in response to ER stress
Parent terms: is a positive regulation of translational initiation in response to stress; is a regulation of translation initiation in response to endoplasmic reticulum stress; is a positive regulation of translation in response to endoplasmic reticulum stress
